microRNA set: miRNA-mediated gene silencing (GO:0035195)
Species: Arabidopsis thaliana
Database: miEAA, GO Annotations indirect mature

microRNAs (4):
- ath-miR398b-3p
- ath-miR163
- ath-miR398c-3p
- ath-miR398a-3p
